PD086264
Homo sapiens, Probes & Drugs

Targets (10):
- CSNK2A1 (casein kinase 2 alpha 1): biochemical pActivity 4.47
- CSNK2A2 (casein kinase 2 alpha 2): biochemical pActivity 4.47
- CSNK2B (casein kinase 2 beta): biochemical pActivity 4.47
- MAOA (monoamine oxidase A): biochemical pActivity 6.08
- MAOB (monoamine oxidase B): biochemical pActivity 6.7
- PARP1 (poly(ADP-ribose) polymerase 1): biochemical pActivity 5.58
- PARP2 (poly(ADP-ribose) polymerase 2): biochemical pActivity 5.08
- TNKS (tankyrase): biochemical pActivity 7.18
- TNKS2 (tankyrase 2): biochemical pActivity 6.85
- XK (X-linked Kx blood group antigen, Kell and VPS13A binding protein): biochemical pActivity 4.88
